Organism: Homo sapiens
Source: KEA3, ARCHS4.coexp library
Content: genes co-expressed with the kinase across public RNA-seq samples

Co-expressed genes (300):
MYL2 XIRP1 CUEDC1 SEPTIN9 SLC25A10 MYBPC3 UBE2S MAFG SRL PPRC1 SORBS3 C1QTNF12 U2AF2 HRC MAGEA6 LRRC14B NIBAN2 CHMP4B SPANXA2 AURKA TRGVA ISOC2 INHBB TUBB8B ABCC2
VPS37C SLC4A2 NLRP9 NHERF2 ZP4 ADPRHL1 CSF1 NOP56 ATXN2L AKR1C1 MYOZ2 BAG6 HSPB7 SLC16A3 FLII CST8 OPLAH SNCG ETV4 TNS3 DLST MYOM2 TRIM16L SPSB1 RPL23AP22
TNNI3 CSDC2 DOT1L MAS1LP2 LAS1L CENPUP1 MEP1AP4 AKR1C3 MAST2 MYZAP PABPN1L SCN5A EIF3B G6PD SLC2A4RG EIF4H ESRRA EEF1A2 ANKRD52 CARM1 ABTB2 TUBBP5 FOXP4 PROSER1 ICAM1
PKM DNAJB5P1 QRFP TUBB8 TEAD4 MYH7B CSRP3 ACTN4 FOXM1 SLC25A5P9 MET CD151 SLC4A1APP2 NFE2L1 PELP1 TPD52L2 ADAM15 HDGF INF2 NECTIN2 ASPH EMD ALKBH5 CAPN1 MATN3
MGAT4B GEM TRIM28 SLCO4A1 HDLBP TJP2 RPTOR PERM1 TSPAN4 LMOD2 FABP3 SAMD4B IFNL3P1 BSG PRKACA CASQ2 MAP7D1 SLC29A4P1 ZNF840P HHATL MTND4P25 TCAP DNAJA1P1 AHCY DES
ACTN2 TNFRSF21 DUTP4 LDB3 PRKCSH DAG1 TINAGL1 AKR1B1 EPN1 ABCC1 NLRP13 GLP2R STRN4 ANKRD2 SRXN1 MYO18A OGDH DNMT1 AKT1S1 PSMD3 OR8D2 TRAF7 MYOF GIPC1 CDY6P
ATP2A2 HHIPL2 LAMA5 NOMO2 HMGA1 IGKV3OR22-2 BMP15 KLK6 FOLR1 MESTP1 JADE3 MYH6 MYOM3 TMEM184B KIF4A EPHA2 LRRC59 PKN1 PVR NHSL3 SPANXA1 TKT GSR MAFK FIBCD1
IZUMO1R USP5 DVL1 MYPN JPH2 GPRC5A TRIM63 S100A1 NPC1 HSPD1P15 VARS1 IRAK1 TNS2 AKAP1 SCAF1 AP1S1 TUBB7P ZBTB47 RRBP1 NRAP BCL9L DUSP9 ACE2 KIF1C ABCD1
SLC4A3 AIFM2 EIF4G1 SBK2 WEE2 TENT4A KDELR1 ZP2 PRRC2A KHSRPP1 KLF15 LGALS3BP SHB MYO1C RBBP8P1 HMGA1P2 NPLOC4 ACCSL TRIM54 PCNX3 B3GNT3 HCFC1 ODF4 FBXL19 ERF
PRR12 TXNRD1 NACC1 NMRK2 INCENP KPNA7 SART1 ANKRD34A CNOT3 POPDC2 ACTL8 IRX1P1 B4GALT5 NCKAP1 CLUH KRTAP4-16 PACSIN3 ZNF787 MTCYBP20 SCRIB CDC42BPB GANAB FLNB PPP6R1 ERLIN2
TRIP10 BPIFB2 INPPL1 NOTUM MFN2 DDX54 HKDC1 PPIF HSF1 TOR4A LMNB2 LTBP3 SUPT20HL2 CBX1P5 ZNF230 SLC12A7 CAPNS1 KIFC3 MB SRC BAIAP2L1 LASP1 MYO1E NLRP4 STYXL2
TUBB8P7 TNNC1 AKR1B10 SOX13 LRP5 NPPA ZNF865 SACK1H MYL3 CACNG6 KLF8P1 GPR39 OR5BH1P PES1 KRT7 STIP1 EPS8L2 ITPR3 GEMIN5 MOGS GCN1 ITGB5 NCOR2 CEBPB CKMT2

Kinase: SBK3 (SH3 domain binding kinase family member 3)
